van der Woude syndrome
Homo sapiens, GenCC gene-disease validity submissions

Identifier: MONDO:0019508

Genes (2):
- IRF6 (interferon regulatory factor 6): supportive (autosomal dominant, Orphanet)
- GRHL3 (grainyhead like transcription factor 3): supportive (autosomal dominant, Orphanet) PMID:24360809
